# negative regulation of cell proliferation in bone marrow (GO:1903769)

Organism: Mus musculus
Source: miEAA, GO Annotations mature

microRNAs (2):
- mmu-miR-21a-5p
- mmu-miR-10a-3p
